Transcription factor: E2F6 (E2F transcription factor 6)
Species: Homo sapiens
Database: TransmiR v3, literature

Repressed microRNAs (1):
- hsa-mir-193a: CP70, ChIP; feedback loop; PMID 30582655, 25545504
